Organism: Bos taurus
Source: Gene Ontology annotations
Aspect: biological process
Evidence codes: IBA biological aspect of ancestor; IEA electronic annotation; ISS sequence or structural similarity

Genes annotated directly (4):
- TACSTD2 (tumor associated calcium signal transducer 2): involved in, IBA
- SPRY4 (sprouty RTK signaling antagonist 4): involved in, ISS
- DMTN (dematin actin binding protein): involved in, ISS; IEA
- ITGB1BP1 (integrin subunit beta 1 binding protein 1): involved in, ISS; IBA; IEA

Genes annotated directly: involved in, IEA (4):
FBLN1 AP1AR MELTF KANK1

GO term: negative regulation of substrate adhesion-dependent cell spreading
Any process that stops, prevents or reduces the frequency, rate or extent of substrate adhesion-dependent cell spreading.
Identifier: GO:1900025
Synonyms: down regulation of cell spreading during cell substrate adhesion; down regulation of substrate adhesion dependent cell spreading; negative regulation of cell spreading during cell substrate adhesion; negative regulation of substrate adhesion dependent cell spreading
Parent terms: is a negative regulation of cell-substrate adhesion; is a regulation of substrate adhesion-dependent cell spreading
Regulates: negatively regulates substrate adhesion-dependent cell spreading
